# FLI1 (Fli-1 proto-oncogene, ETS transcription factor) (part 3 of 7)

Organism: Homo sapiens
Source: UniBind robust binding sites
Method: ChIP-seq peaks with a well-placed motif match, within 1000 bases of a transcription start site; from most of the collection's experiments

Genes with a site, most supported first, continued:
AURKA, CSTF1, RBM38, ENSG00000218018, PMEPA1, NKILA, ENSG00000176659, SLCO4A1, AL357033.1, LINC00659, NKAIN4, ARFGAP1, PTK6, TPD52L2, ENSG00000268858, AP001442.1, RWDD2B, ENSG00000232118, SCAF4, IFNAR1, ENSG00000289238, GART, SON, ENSG00000223741, HLCS-AS1,
ENSG00000205622, LCA5L, SH3BGR, ZBTB21, ZNF295-AS1, PFKL, CFAP410, AP001062.2, IL17RA, ADA2, ATP6V1E1, MIR648, TUBA8, SLC25A1, CLDN5, ENSG00000281548, ARVCF, TANGO2, DGCR8, MED15, RSPH14, CABIN1, AL008721.2, NF2, TCN2,
PATZ1, ENSG00000213888, PRR14L, Z82244.1, MCM5, APOL6, AL022313.2, RAC2, CARD10, JOSD1, APOBEC3B, APOBEC3C, ENSG00000284554, RPL3, SNORD43, TNRC6B, ADSL, ENSG00000284431, MRTFA, SLC25A17, RANGAP1, TOB2, ENSG00000289841, ACO2, PHF5A,
POLR3H, TNFRSF13C, CENPM, RRP7A, CYB5R3, TTLL1, MCAT, PARVG, ATXN10, ENSG00000235159, ENSG00000289044, GRAMD4, TBC1D22A, TRCR1, ALG12, CRELD2, CR559946.1, DENND6B, ARSA, ENSG00000289244, RABL2B, RPL23AP82, BHLHE40, RAD18, SETD5,
THUMPD3-AS1, CPNE9, OGG1, RPUSD3, BRK1, SEC13, VGLL4, TAMM41, ANKRD28, KAT2B, CNOT10, CRTAP, MLH1, EPM2AIP1, LRRFIP2, ENSG00000290046, VILL, OXSR1, EXOG, SLC25A38, AC104850.2, EIF1B, ENTPD3-AS1, ZNF621, ZBTB47,
C3orf86P, ZKSCAN7, ZNF501, ELP6, NME6, ENSG00000289043, ENSG00000228350, IP6K2, SLC25A20, DALRD3, NDUFAF3, MIR191, QARS1, RNF123, MST1, RBM6, TUSC2, NPRL2, CYB561D2, ENSG00000272104, TMEM115, HEMK1, CISH, MAPKAPK3, MANF,
ENSG00000288988, ENSG00000272762, ACY1, ALAS1, UQCC5, GLT8D1, SPCS1, ACTR8, PTPRG, CEP15, PTPRG-AS1, SLC25A26, ARL6IP5, LMOD3, FOXP1, MIR1284, ENSG00000163602, ZNF654, LOC128031834, NSUN3, DHFR2, ARL6, ST3GAL6, DCBLD2, AC091212.1,
TFG, ENSG00000175841, NXPE3, CD47, PLCXD2, PHLDB2, AC117509.1, SPICE1, ENSG00000285943, AC026341.1, TMEM39A, POGLUT1, COX17, LRRC58, BTNL12P, GOLGB1, ENSG00000288868, OSBPL11, GATA2, ACAD9-DT, TMCC1, ATP2C1, ASTE1, NEK11, ACP3,
DNAJC13, ANAPC13, CEP63, ENSG00000288700, NCK1, NCK1-DT, ARMC8, ESYT3, PIK3CB, MRPS22, RASA2, PLOD2, TM4SF1, TM4SF1-AS1, SIAH2, ENSG00000289005, MBNL1, MBNL1-AS1, GMPS, SSR3, LEKR1, AC069243.1, LOC102724479, TNIK, NCEH1,
AC108667.2, NLGN1, PIK3CA, PIK3CA-DT, ENSG00000240429, MFN1, GNB4, TTC14, TTC14-DT, CCDC39-AS1, CCDC39, DNAJC19, AC084211.1, DVL3, ABCF3, EHHADH, MIR5588, SENP2, RFC4, CCDC50, ENSG00000233058, XXYLT1, ACAP2, TNK2, NAA50P2,
NRROS, ENSG00000288990, RUBCN, RPL35A, ENSG00000226435, ENSG00000291192, MAEA, UVSSA, NSD2, POLN, HAUS3, ENSG00000290263, LYAR, ZBTB49, CFAP184, TADA2B, WDR1, RNA5SP155, ENSG00000289865, LAP3, NCAPG, DCAF16, RPL31P25, PI4K2B, ANAPC4,
ENSG00000288940, RELL1, PGM2, RFC1, N4BP2, RHOH, TMEM33, ENSG00000249771, NFXL1, OCIAD1, FIP1L1, ENSG00000282278, CHIC2, ENSG00000287534, REST, IGFBP7, AC111197.1, GRSF1, USO1, SDAD1, HNRNPD, ENSG00000272677, ENOPH1, HNRNPDL, THAP9,
THAP9-AS1, HPSE, WDFY3, WDFY3-AS2, AFF1, PKD2, PYURF, PIGY, PIGY-DT, HERC3, MMRN1, PDLIM5, STPG2, ADH5, LOC100507053, SLC39A8, NFKB1, AF213884.3, SGMS2, AP1AR, ENSG00000260526, TIFA, ARLN, PDE5A, MAD2L1,
ENSG00000250938, HSPA4L, NOAZFP, USP38, USP38-DT, GUSBP5, OTUD4, TMEM184C, ENSG00000251298, AC079340.3, TRIM2, ETFDH, C4orf46, RAPGEF2, TMA16, TMEM192, DCTD, ENSG00000271538, CASP3, CENPU, SNX25, CFAP97, CLPTM1L, ENSG00000286388, LINC02236,
CCT5, ATPSCKMT, DAP, DAP-DT, TRIO, RETREG1, AC022113.1, MYO10, LINC02217, GUSBP1, TTC23L, TTC23L-AS1, NIPBL, NIPBL-DT, OXCT1, FBXO4, AC008875.3, ENSG00000286656, ENSG00000289206, ENSG00000251131, C5orf34, AC114956.1, ANKRD55, ENSG00000248727, ENSG00000250961,
PDE4D, PDE4D-AS1, IPO11, LRRC70, PPWD1, CENPK, ERBIN, MAST4, ENSG00000229666, SLC30A5, AK6, RAD17, TAF9, GTF2H2C, HEXB, CERT1, POLK, F2RL1, ENSG00000289924, MTX3, ZFYVE16, ENSG00000289317, ZCCHC9, CKMT2-AS1, CCNH,
ENSG00000285190, ENSG00000289462, POLR3G, MBLAC2, ARRDC3-AS1, MCTP1, GPR150, LNPEP, AC009126.1, FAM174A, FAM174A-DT, SLCO4C1, PAM, FER, PJA2, MAN2A1, EPB41L4A, EPB41L4A-DT, SRP19, DCP2, COMMD10, ENSG00000271918, TNFAIP8, CEP120, CSNK1G3,
ENSG00000288766, AC011416.3, IRF1, ENSG00000280987, SNHG4, PURA, IK, NDUFA2, MIR3655, TAF7, ENSG00000288095, DIAPH1-AS1, RNF14, ARHGAP26, YIPF5, KCTD16, LARS1, ARHGEF37, PPARGC1B, RBM22, SAP30L, SAP30L-AS1, CNOT8, CYFIP2, ENSG00000253653,
CCNJL, SLU7, MAT2B, UBTD2, RPL26L1, RPL26L1-AS1, KIAA1191, NSD1, RAB24, PRELID1, MXD3, DOK3, HNRNPAB, RNF130, ENSG00000280161, ZFP62, LINC01962, ENSG00000250222, RACK1, SNORD95, LINC01600, SERPINB1, PSMG4, ECI2, ECI2-DT,
AL136309.4, LYRM4-AS1, AL031123.2, RREB1, RIOK1, CAGE1, TXNDC5, TFAP2A-AS2, ERVFRD-1, RANBP9, DTNBP1, TPMT, KDM1B, MBOAT1, ENSG00000227803, E2F3, ENSG00000289981, CDKAL1, C6orf62, LINC02828, H4C2, H4C3, H1-4, ENSG00000291338, H2AC9P,
H4C8, ENSG00000289447, ZNF322, ENSG00000287966, AL358933.1, ZSCAN16-AS1, ZSCAN23, TRIM27, TRIM39, HCG18, ENSG00000270604, PRR3, GNL1, HCG20, MICA, NFKBIL1, ATP6V1G2, ATP6V1G2-DDX39B, ZBTB12, WHR1, DXO, BRD2, B3GALT4, KIFC1, CUTA,
BAK1, LEMD2, HMGA1, SMIM29, SMIM29-AS1, TCP11, STK38, ZFAND3, TREML2, TFEB, BYSL, MED20, ENSG00000288721, KLHDC3, MEA1, CUL9, ZNF318, ENSG00000287055, GTPBP2, MRPS18A, EXOSC8P1, LINC03040, HSP90AB1, NFKBIE, AARS2,
CD2AP, MCM3, GSTA4, RN7SK, FBXO9, LOC128031835, GCLC, DST, SMAP1, CGAS, MTO1, EEF1A1, CD109-AS1, TENT5A, IBTK, PGM3, RWDD2A, CYB5R4, SYNCRIP, ENSG00000271793, RNGTT, ENSG00000280277, ENSG00000289931, NDUFAF4, FBXL4,
PNISR, ENSG00000228506, TSTD3P, HACE1, ENSG00000271099, RTN4IP1, QRSL1, PDSS2, SOBP, SEC63, ENSG00000272476, AFG1L, FOXO3, Z95118.2, SMPD2, PPIL6, MICAL1, ENSG00000286691, SLC22A16, CDK19, FYN, FYN-DT, ENSG00000228624, NT5DC1, LOC124901385,
SERINC1, ENSG00000279114, LAMA2, AKAP7, LINC01013, RPS12, SNORD101, ENSG00000290029, MTFR2, MAP7, HECA, LOC102723690, ADGRG6, AIG1, PHACTR2, SF3B5, EPM2A, AL023806.1, AL138916.2, STXBP5, AL445123.1, UST, TAB2, ZC3H12D, RAET1E,
ENSG00000285991, ULBP2, MYCT1, ZDHHC14, SERAC1, GTF2H5, AL360169.1, TMEM181, EZR, WTAP, MRPL18, AGPAT4, PACRG, PRKN, RPS6KA2, GET4, ADAP1, SNX8, EIF3B, LFNG, SDK1, TNRC18, MIR589, FBXL18, EIF2AK1,
KDELR2, DAGLB, ZNF316, CCZ1B, C1GALT1, RPA3, UMAD1, ENSG00000283549, COXFA4, AC007029.1, ANKMY2, SP4, ENSG00000290069, IL6, IL6-AS1, ENSG00000289053, CBX3, HOXA13, ENSG00000243766, ENSG00000276609, ZNRF2, NOD1, ENSG00000237004, RP9P, ENSG00000287249,
SEPTIN7-DT, ENSG00000231916, TRGV3, RALA, AC004837.4, MPLKIP, SUGCT, YKT6, MYO1G, CCM2, UPP1, SEC61G, SEC61G-DT, VOPP1, CHCHD2, RABGEF1P1, KCTD7, ENSG00000284461, AUTS2, BAZ1B, BCL7B, LAT2, GTF2I, RCC1L, PMS2P3,
ZP3, RSBN1L, APTR, GNAI1, AC003988.1, ADAM22, MTERF1, LOC112267986, AKAP9, ANKIB1, KRIT1, ENSG00000285953, ENSG00000289027, CCZ1P1, ENSG00000284707, TRRAP, ATP5MF, ATP5MF-PTCD1, ZKSCAN5, LOC105375423, ZNF3, LAMTOR4, ENSG00000288976, PCOLCE-AS1, MOSPD3,
ENSG00000290830, FBXL13, ARMC10, NAPEPLD, ENSG00000235354, PRKAR2B, ENSG00000243193, HBP1, PNPLA8, DOCK4, ZNF277, IFRD1, TES, ENSG00000279086, ENSG00000243243, FAM3C, POT1, ENSG00000224897, ZNF800, ARF5, SND1, ENSG00000240790, METTL2B, LINC-PINT, MKLN1-AS,
LOC124900246, ZC3HAV1, PARP12, KDM7A, KDM7A-DT, CASP2, ENSG00000231840, ZNF786, ZNF746, ZNF767P, REPIN1, CDK5, ENSG00000239911, LOC105375594, DNAJB6, LOC105375614, ZNF596, ENSG00000223508, AC004908.2, FBXO25, MCPH1, MCPH1-DT, ERI1, ENSG00000248538, CTSB,
TUSC3, FHIP2B, BMP1, LOC105379321, TNFRSF10B, TNFRSF10B-AS1, CHMP7, LOXL2-AS1, ENTPD4, ENSG00000253390, PPP2R2A, LOC107986935, RBPMS, RAB11FIP1, EIF4EBP1, ASH2L, NSD3, AC087623.2, IKBKB, IKBKB-DT, FNTA, SPIDR, ENSG00000290028, MCM4, PRKDC,
UBE2V2, RB1CC1, ENSG00000288818, TCEA1, LYPLA1, TOX-DT, TOX, RAB2A, ENSG00000251396, YTHDF3, ENSG00000270673, ARFGEF1, ARFGEF1-DT, STAU2, GDAP1, AC103952.1, AC009812.1, FABP5, ENSG00000254027, IMPA1, LRRCC1, OTUD6B, OTUD6B-AS1, RBM12B, RBM12B-DT,
RBM12B-AS1, NDUFAF6, PTDSS1, NIPAL2, COX6C, AC105328.1, SLEAR, ENSG00000253395, AZIN1, ENSG00000289653, OXR1, LOC101060000, MED30, EXT1, TAF2, AP005717.2, DERL1, AC068228.3, FAM91A1, TYW2, PHF20L1, NDRG1, AC083843.2, ENSG00000289405, CHRAC1,
TSNARE1, AC134682.1, ZFP41, ENSG00000264668, TOP1MT, ENSG00000181135, SLC52A2, FBXL6, C8orf82, ZNF34, ZNF517, C8orf33, DOCK8, AL137071.1, AK3, AL353151.2, NFIB, TTC39B, CHMP5, BAG1, NOL6, UBAP2, DNAI1, FAM219A, ATOSB,
RUSC2, ENSG00000288586, ARHGEF39, AL133410.2, CLTA, RNF38, AL512604.3, EBLN3P, POLR1E, SHB, ALDH1B1, ENSG00000180071, ENSG00000204860, FRG1HP, SMC5, ENSG00000268364, C9orf85, C9orf40, ENSG00000203321, RFK, FRMD3, IDNK, SPIN1, SYK, IARS1,
ANKRD19P, LOC101929748, ENSG00000288271, ZNF484, ENSG00000158169, LOC112268039, PRXL2C, TSTD2, NCBP1, XPA, ANKS6, AL359710.1, ZNF189, MRPL50, SMC2, SLC44A1, PALM2AKAP2, TXN, ECPAS, SUSD1, ENSG00000225513, INIP, POLE3, C9orf43, ENSG00000237073,
TMEM268, CNTRL, STOM, LOC102723324, RBM18, MRRF, PDCL, NEK6, PSMB7, RABEPK, HSPA5, HSPA5-DT, GAPVD1, SLC2A8, SH2D3C, SLC25A25, CIZ1, MIR3154, GLE1, SET, NTMT1, C9orf78, USP20, ABL1, FAM78A,
ENSG00000289000, AL445645.1, GTF3C5, LOC105376306, RALGDS, GBGT1, ENSG00000285245, SURF1, SURF2, CACFD1, UBAC1, TMEM250, DNLZ, SNAPC4, EDF1, FBXW5, C8G, SLC25A6, AKAP17A, ENSG00000228459, MID1, HCCS, HCCS-DT, TCEANC, OFD1,
TRAPPC2, MOSPD2, FANCB, SCML1, PPEF1, SH3KBP1, BCLAF3, RPS6KA3, SMS, KLHL15, TAB3, ENSG00000288856, USP9X, KDM6A, UBA1, ZNF81, WAS, SLC35A2, USP27X-DT, USP27X, KDM5C, SMC1A, RIBC1, TSR2, MAGED2,
APEX2, SPIN2B, AL022157.1, SPIN4, LAS1L, EFNB1, PJA1, KIF4A, PDZD11, FOXO4, CHM, LL0XNC01-250H12.3, MORF4L2, ENSG00000231154, ZCCHC18, CLDN2, NXT2, ACSL4, SLC25A5, SLC25A5-AS1, STEEP1, CUL4B, UTP14A, ENSG00000235189, BCORL1,
FIRRE, MBNL3, ZNF449, ZNF75D, EOLA1-DT, MTMR1, VMA21, AF274853.1, ZNF185, ENSG00000063587, TREX2, HAUS7, BCAP31, MTND2P28, MTND1P23, ENSG00000225880, LINC01128, ENSG00000230021, HES4, AL645608.1, AGRN, AL645608.8, LINC01342, AL390719.2, INTS11,
CPTP, ATAD3B, TNFRSF14, ARHGEF16, CEP104, DFFB, KCNAB2, PLEKHG5, NOL9, TAS1R1, KLHL21, PHF13, LOC124900441, KIF1B, EXOSC10, ENSG00000230337, UBIAD1, MAD2L2, VPS13D, AC254633.1, AL031293.1, KAZN, TMEM51, TMEM51-AS1, EFHD2,
LOC124903852, PLEKHM2, FBLIM1, ENSG00000227959, SZRD1, CROCCP2, CROCC, ARHGEF10L, UBR4, EMC1-AS1, TMCO4, HP1BP3, AL031005.2, E2F2, HMGCL, SRSF10, STPG1, NIPAL3, RUNX3, TMEM50A, RHCE, MACO1, MAN1C1, PAQR7, ZNF593,
C1orf232, CEP85, SH3BGRL3, ENSG00000289452, ENSG00000224311, SYTL1, LOC105376892, STX12, AL020997.2, XKR8, AL512288.1, ENSG00000289576, SNORA16A, GMEB1, EPB41, MECR, AL354919.2, SPOCD1, MTMR9LP, HDAC1, AL109945.1, ZSCAN20, SFPQ, THRAP3, EVA1B,
CSF3R, MIR6732, MANEAL, MIR3659HG, MYCBP, ENSG00000273637, PPIE, BMP8B, LOC101929536, LOC130932201, ZFP69B-DT, ZFP69, EXO5, ENSG00000238287, ENSG00000272145, SLFNL1-AS1, HIVEP3, FOXJ3, CCDC30, ENSG00000285728, P3H1, ERMAP, SVBP, TIE1, ELOVL1,
ENSG00000288772, KDM4A, ENSG00000284989, ARTN, DPH2, B4GALT2, RNF220, UROD, MMACHC, CCDC163, ENSG00000289407, POMGNT1, RAD54L, ENSG00000291138, LINC00853, ENSG00000225506, TAL1, FOXD2, SPATA6, ELAVL4, EPS15, EPS15-AS1, NRDC, ECHDC2, ENSG00000230138,
NDC1, YIPF1, AL357673.2, ACOT11, DHCR24, ENSG00000233203, AC096536.2, USP24, ENSG00000283445, LINC00466, RAVER2, LEPR, LEPROT, SGIP1, SLC35D1, GADD45A, GNG12, AL035412.1, LRRC40, SRSF11, AL513166.1, LRRIQ3, FPGT, FPGT-TNNI3K, MIGA1,
RNA5SP21, IFI44, PRKACB, SAMD13, ENSG00000223653, ODF2L, KYAT3, RBMXL1, ZNF644, ENSG00000226773, ENSG00000224093, BCAR3, MIR760, AL049796.1, ABCD3, AC118469.2, RTCA, ENSG00000224616, AC104506.1, AC093157.2, RNPC3, RNPC3-DT, VAV3-AS1, ENSG00000226822, HENMT1,
AL160171.1, PRPF38B, ENSG00000290126, AKNAD1, TMEM167B, TMEM167B-DT, SARS1, ATXN7L2, CYB561D1, GSTM4, STRIP1, LOC105378895, KCNC4, KCNC4-DT, LAMTOR5, LAMTOR5-AS1, KCNA2, CD53, DENND2D, CIMAP3, WDR77, ATP5PB, RAP1A, WNT2B, MOV10,
RHOC, TAFA3, LRIG2, LRIG2-DT, MAGI3, DCLRE1B, AP4B1, BCAS2, SLC22A15, ATP1A1, ATP1A1-AS1, IGSF3, TTF2, CD101-AS1, NBPF26, NOTCH2NLR, RNVU1-19, AC253572.2, RNVU1-14, AC245014.3, POLR3C, RNF115, NUDT17, PEX11B, GNRHR2,
ENSG00000235988, ENSG00000286185, NOTCH2NLC, BOLA1, H2AC21, RNU2-17P, ECM1, ADAMTSL4, MIR4257, ENSG00000203804, ENSG00000289457, CTSS, CTSK, CERS2, PRUNE1, MINDY1, GABPB2, RFX5, RFX5-AS1, CGN, THEM4, S100A10, S100A11, LCE3A, ENSG00000238279,
S100A16, ILF2, INTS3, SLC27A3, ADAR, PBXIP1, FLAD1, GBA1, RUSC1, RUSC1-AS1, AL353807.2, LOC124904686, SLC25A44, PMF1, PMF1-BGLAP, MIR9-1HG, MEF2D, HAPLN2, AL365181.3, SH2D2A, KIRREL1, CD1D, DUSP23, IGSF8, PEA15-AS1,
TSTD1, ENSG00000270149, ARHGAP30, CFAP126, ENSG00000288670, FCGR2A, ATF6, ATF6-DT, NOS1AP, POU2F1, ENSG00000272205, Z99943.1, ENSG00000250762, MPC2, DCAF6, GPR161, ATP1B1, FMO4, PRRC2C, METTL13, DNM3, MIR199A2, ENSG00000230630, Z97198.1, TNFSF4,
PRDX6, PRDX6-AS1, COP1, ENSG00000236021, ENSG00000273062, TOR1AIP2, AL353708.1, QSOX1, ENSG00000230124, XPR1, KIAA1614, GLUL, RNASEL, RGS16, LINC01686, NPL, NCF2, ARPC5, TSEN15, NIBAN1, RNF2, SWT1, TRMT1L, IVNS1ABP, ENSG00000273004,
TPR, ODR4, LOC107985241, ZBTB41, ENSG00000290127, NEK7, ENSG00000233410, CAMSAP2, PKP1, IPO9, IPO9-AS1, ARL8A, LGR6, KLHL12, ADIPOR1, ENSG00000231547, ADORA1, ENSG00000234775, ZC3H11A, ZBED6, AL592146.2, AL592146.1, ENSG00000226330, CDK18, ENSG00000271680,
ENSG00000203709, TRAF3IP3, ENSG00000203706, HHAT, TRAF5, NEK2, NEK2-DT, DTL, INTS7, PPP2R5A, PACC1, RPS6KC1, PROX1, PROX1-AS1, SMYD2, CENPF, GPATCH2, SPATA17, LYPLAL1, LYPLAL1-DT, DNAH14, LOC102723834, ENSG00000272562, LINC01703, PARP1,
ARF1, OBSCN-AS1, RNA5SP18, RHOU, NUP133, ENSG00000223635, GALNT2, C1orf198, ENSG00000223393, FAM89A, ENSG00000229228, ENSG00000274121, MAP10, NTPCR, MAP3K21, TARBP1, LINC02961, LNCATV, LOC124904559, MTR, KMO, OPN3, CHML, AL133390.1, SDCCAG8,
AKT3, LINC02774, ADSS2, KIF26B, NLRP3, ZMYND11, LARP4B, IDI1, ENSG00000289994, AKR1C3, LOC124900291, AL355303.1, TASOR2, MIR3155A, MIR3155B, PFKFB3-AS1, PRKCQ-AS1, ITIH5, USP6NL-AS1, RNU6-1095P, CAMK1D, PHYH, SEPHS1, ENSG00000289585, SUV39H2,
ENSG00000272853, PTER, VIM, HACD1, MALRD1-AS1, LINC02643, MLLT10, LOC124902392, ENSG00000279029, ARHGAP21, PRTFDC1, AL512598.1, ENSG00000285859, APBB1IP, MKX, ODAD2, AL390866.1, LOC105376478, ENSG00000289898, ZNF438, ENSG00000286694, KIF5B, CUL2, CREM, ZNF33A,
SNORD3J, ENSG00000230555, WASHC2C, ENSG00000290460, PARGP1, TIMM23, SGMS1, ENSG00000226200, PRKG1, UBE2D1, BICC1, RTKN2, AC067751.1, JMJD1C, JMJD1C-AS1, CTNNA3, HK1, TACR2, FAM241B, SAR1A, ADAMTS14, SGPL1, ENSG00000289738, PCBD1, SLC29A3,
ENSG00000230526, NUDT13, PLAU, ADK, ENSG00000272692, AC010997.5, LRMDA, AC010997.2, ENSG00000277981, ZMIZ1, ZMIZ1-AS1, PPIF, ZCCHC24, TMEM254, ENSG00000230091, WAPL, WAPL-DT, RNLS, ENSG00000289952, IFIT2, LIPA, IFIT5, RPP30, HECTD2, TNKS2,
TNKS2-DT, ENSG00000252993, CYP26A1, MYOF, SORBS1, TCTN3, AL136181.1, LCOR, ARHGAP19, ARHGAP19-SLIT1, MARVELD1, GOLGA7B, GOLGA7B-DT, HPS1, HPS1-AS1, ENSG00000289758, GOT1, GOT1-DT, POLL, DPCD, NPM3, OGA, KCNIP2-AS1, KCNIP2, PPRC1,
GBF1, FBXL15, C10orf95-AS1, TRIM8, CNNM2, LOC107984265, TAF5, CALHM2, ENSG00000234699, STN1, MIR609, GSTO2, MIR4482, XPNPEP1, ADD3, MXI1, PDCD4, ENSG00000203497, FHIP2A, PRLHR, CACUL1, NANOS1, LINC03036, SFXN4, PRDX3,
GRK5-AS1, INPP5F, AC025947.1, NSMCE4A, FAM53B, AL731577.2, ENSG00000289280, CTBP2, AL157888.1, BCCIP, UROS, PTPRE, C10orf143, AL592071.1, FUOM, IFITM2, ENSG00000288681, IFITM1, LRRC56, RASSF7, LMNTD2, IRF7, TALDO1, GATD1, GATD1-DT,
SLC25A22, PANO1, PIDD1, CHID1, TOLLIP, TOLLIP-DT, TNNI2, TSPAN32, C11orf21, OSBPL5, TRPC2, NUP98, PGAP2, STIM1-AS1, AC090587.2, MIR4687, DENND2B, AKIP1, WEE1, AMPD3, IRAG1-AS1, BTBD10, AC021269.3, CALCB, SERGEF,
E2F8, ENSG00000255270, NAV2, ENSG00000270607, FANCF, MPPED2, PAX6, LOC124902847, ENSG00000227160, WT1-AS, WT1, PRRG4, TCP11L1, CSTF3, CSTF3-DT, C11orf91, LMO2, CAPRIN1, LOC101929918, ENSG00000255443, API5, MADD, SPI1, MIR4487, AC090559.2,
AGBL2, ENSG00000254780, SSRP1, ZDHHC5, ZFP91, ENSG00000255073, AP000640.1, ENSG00000254952, MS4A7, MS4A14, ENSG00000256196, SLC15A3, SYT7, MIR1908, BEST1, AP003064.2, SNORA57, CSKMT, ENSG00000255432, C11orf98, HNRNPUL2, HNRNPUL2-BSCL2, TTC9C, SPINDOC, MARK2,
DNAJC4, VEGFB, AP001453.1, BAD, GPR137, CCDC88B, LOC102723878, NRXN2, EHD1, SNX15, SPDYC, SLC22A20P, DPF2, ENSG00000289259, LTBP3, RNASEH2C, OVOL1-AS1, CCDC85B, DRAP1, C11orf68, KLC2, LOC124902694, BRMS1, DPP3, ENSG00000255517,
SPTBN2, TOP6BL, RCE1, SSH3, PITPNM1, CDK2AP2, ENSG00000289343, NDUFV1, NDUFV1-DT, FAM86C2P, UNC93B1, ALDH3B1, CHKA, ENSG00000255236, TESMIN, ENSG00000279459, SHANK2, LOC124902815, MIR3165, ANAPC15, MRPL48, LOC100421622, PGM2L1, AP001372.1, NEU3,
UVRAG, ENSG00000255507, EMSY, EMSY-DT, AP001189.5, LINC02757, AP003119.1, ACER3, MYO7A, CLNS1A, KCTD14, PCF11, CREBZF, PICALM, CEP295, SRSF8, SESN3, CCDC82, JRKL, ARHGAP42, ARHGAP42-AS1, BIRC3, CASP4LP, SLC35F2, RAB39A,
POGLUT3, DDX10, ENSG00000270423, ENSG00000290078, SIK2, C11orf52, PTS, NCAM1, SIDT2, PCSK7, RNF214, BACE1, CEP164, AP000892.1, AP000757.2, PHLDB1, ENSG00000255239, HYOU1, VPS11, LOC124902769, H2AX, NLRX1, LOC107984399, OAF, SC5D,
LOC124900305, ZNF202, ENSG00000290080, OR6M2P, ENSG00000290781, VWA5A, ENSG00000229386, SPA17, NRGN, ESAM, ROBO4, STT3A, ENSG00000149557, CHEK1, ENSG00000288907, LINC02725, ETS1, MIR6090, NFRKB, APLP2, MIR8052, NTM, JAM3, VPS26B, NCAPD3,
GLB1L3, ENSG00000289399, ENSG00000151067, ENSG00000246627, FOXM1, RHNO1, ENSG00000242444, VWF, AC005845.1, CD9, VAMP1, MLF2, TPI1, ENSG00000111671, RPL13P5, LPCAT3, CLSTN3, AC018653.3, LOC100419928, SLC2A14, RPS20P28, NECAP1, ENSG00000279865, ZNF705A, FAM86FP,
AC092745.5, PHC1, AC006581.2, GABARAPL1, KLRC4, ENSG00000255819, SMIM10L1, AC134349.1, LOC101929053, BORCS5, LOH12CR2, CREBL2, CDKN1B, H4C16, WBP11, C12orf60, PLEKHA5, LDHB, ENSG00000285854, SOX5, BCAT1, ENSG00000290042, MRPS35, ENSG00000256377, CCDC91,
AC022364.1, SINHCAF, AMN1, AMN1-AS1, BICD1, BICD1-AS1, FGD4, SLC2A13, AC006197.2, YAF2, ZCRB1, PRICKLE1, PUS7L, IRAK4, ENSG00000289046, SLC38A1, SLC38A2, SLC38A2-AS1, PCED1B-AS1, RAPGEF3, AC004466.2, HDAC7, VDR, TMEM106C, ENSG00000279840,
ASB8, AC117498.1, FKBP11, LMBR1L, KCNH3, AC020612.4, FMNL3, AC025154.1, LARP4, TMT1A, ENSG00000289695, POU6F1, SMAGP, BIN2, ACVRL1, NR4A1, AC025259.1, KRT18, IGFBP6, SLC61A1, ESPL1, ATP5MC2, HOTAIR, ENSG00000273046, COPZ1,
ZNF385A, AC079313.2, TESPA1, CD63, CD63-AS1, PA2G4, MYL6, MYL6B-AS1, COQ10A, TIMELESS, PTGES3, NACA, HSD17B6, PRIM1, NAB2, COXFA4L2, LOC124902947, PIP4K2C, B4GALNT1, OS9, AGAP2-AS1, AGAP2, TSFM, SLC16A7, PPM1H,
AVPR1A, ENSG00000279444, KICS2, TBK1, AC135279.4, RASSF3-AS1, AC025262.4, MSRB3, HMGA2-AS1, HELB, CPSF6, LYZ, FRS2, CNOT2, PRANCR, ENSG00000258168, ZFC3H1, THAP2, TPH2, GLIPR1, NAP1L1, ACSS3, TMTC2, KITLG, LOC105369885,
AC009522.1, BTG1, ENSG00000245904, ENSG00000257252, MRPL42, ENSG00000258271, AC073655.3, CEP83, CEP83-DT, MIR7844, VEZT, FGD6, LTA4H, CDK17, TMPO, TMPO-AS1, APAF1, IKBIP, SCYL2, DEPDC4, NUP37, PARPBP, HSP90B1, MIR3652, TDG,
ENSG00000288744, NFYB, NOPCHAP1, RPL30P12, TMEM263, TMEM263-DT, AC078929.1, CRY1, ABTB3, WSCD2, CMKLR1, SELPLG, SSH1, FAM222A, C12orf76, IFT81, ATP2A2, ENSG00000289311, TMEM116, TRAFD1, PLBD2, SDSL, MED13L, AC079384.2, MAP1LC3B2,
SPRING1, RNFT2, ENSG00000290033, FBXO21, RFC5, TAOK3, RAB35, RAB35-AS1, NRAV, COQ5, SPPL3, P2RX7, KDM2B, TMEM120B, LINC02985, CLIP1, ZCCHC8, AC127002.2, LOC105370047, SCARB1, UBC, MIR5188, AACS, ENSG00000279650, AC073578.2,
ENSG00000279283, ZNF605, LOC124903064, PSPC1, CRYL1, EEF1AKMT1, MICU2, TNFRSF19, SPATA13-AS1, LOC105370122, ENSG00000223782, PAN3, ENSG00000261485, FLT1, ENSG00000279393, ENSG00000225039, UBE2L5, HSPH1, B3GLCT, FRY, AL138708.1, BRCA2, ZAR1L, N4BP2L2, RFC3,
SUPT20H, UFM1, LINC00571, COG6, AKAP11, AL512506.1, SERP2, TSC22D1, RUBCNL, RNU2-6P, LRCH1, RCBTB2, AL157813.1, ENSG00000287599, ENSG00000289900, PHF11, ARL11, EBPL, ENSG00000176124, ENSG00000233672, ATP7B, ALG11, NEK5, LOC101929657, MIR759,
PCDH9, KLF12, UCHL3, ENSG00000261553, LMO7-AS1, KCTD12, OBI1, MIR17HG, ABCC4, DZIP1, FARP1, STK24, ENSG00000224418, DOCK9, MIR623, ENSG00000285448, ENSG00000280734, PCCA, ENSG00000274605, TMTC4, ENSG00000289594, POGLUT2, BIVM-ERCC5, IRS2, ANKRD10,
ATP11A, ENSG00000274922, MCF2L, DCUN1D2, SLC9D1, TFDP1, OSGEP, APEX1, AL355075.3, TRAV36DV7, OXA1L, OXA1L-DT, AJUBA, ENSG00000258457, ENSG00000259132, SLC7A8, PPP1R3E, BCL2L2-PABPN1, THTPA, DHRS4, DHRS4-AS1, DCAF11, RNF31, PSME2, ENSG00000259529,
CHMP4A, ENSG00000254692, DHRS1, NOP9, KHNYN, CBLN3, SDR39U1, ENSG00000258744, AP4S1, STRN3, HEATR5A, HEATR5A-DT, ARHGAP5, ENSG00000258655, NPAS3, SNX6, BAZ1A, SRP54, ENSG00000258704, INSM2, CLEC14A, FKBP3, FANCM, MIS18BP1, RN7SL1,
RPL36AL, MGAT2, DNAAF2, NEMF, RN7SL2, AL627171.1, ENSG00000282885, ENSG00000289531, SOS2, AL133485.3, PYGL, ENSG00000258537, PSMC6, FERMT2, AL352979.4, DDHD1, DDHD1-DT, BMP4, SAMD4A, FBXO34, FBXO34-AS1, TOMM20L, ENSG00000258658, DACT1, DAAM1,
PPM1A, TRMT5, SLC38A6, HIF1A, ENSG00000258777, WDR89, LOC105370532, MTHFD1, ENSG00000234911, GPHN, TMEM229B, PLEKHH1, VTI1B, ENSG00000271697, ZFYVE26, ZFP36L1, AL391262.1, SUSD6, LOC646548, SLC8A3, MAP3K9-DT, ENSG00000275630, TMEM183AP4, AC004817.3, ENSG00000252839,
ENSG00000258376, RIOX1, ACOT1, DNAL1, NPC2, ISCA2, PROX2, ZC2HC1C, TMED10, AL691403.2, AF111167.1, FOS, JDP2, ENSG00000259319, ENSG00000289918, LINC02288, SNW1, SLIRP-OT1, CEP128, STON2, GALC, TTC8, FOXN3-AS1, AL135818.1, TRIP11,
GOLGA5, ITPK1, LYSET, MOAP1, ENSG00000259066, BTBD7, UNC79, DDX24, IFI27L1, AL356017.1, SYNE3, GLRX5, SNHG10, ENSG00000259059, VRK1, AL158800.1, SETD3, EVL, BEGAIN, ENSG00000275134, LOC105370670, ENSG00000258404, HSP90AA1, WDR20, ZNF839,
MIR4309, TRAF3, ENSG00000289917, TRMT61A, ENSG00000260285, BAG5, COA8, ENSG00000256500, MIR4710, PACS2, BRF1, CRIP2, IGHV3-23, NSMCE3, TJP1, AC022613.2, MTMR10, LINC02352, FMN1, SLC12A6, CDIN1, MEIS2, ENSG00000175779, THBS1, EIF2AK4,
PLCB2, KNSTRN, BAHD1, KNL1, GCHFR, DNAJC17, ZFYVE19, INO80, NDUFAF1, RTF1, TYRO3, MGA, VPS39, ENSG00000261002, ZNF106, CDAN1, MAP1A, PDIA3, CATSPER2P1, EIF3J, EIF3J-DT, PATL2, SORD2P, AC051619.6, AFG2B,
AC090527.3, SLC12A1, MYEF2, CTXN2, SHC4, EID1, USP8, TRPM7, LOC128092252, DMXL2, LYSMD2, TMOD3, AC023906.2, ENSG00000259709, MYO5C, AC018926.2, TCF12, LINC00926, AC018904.2, MINDY2, MINDY2-DT, RNF111, MYO1E, FAM81A, VPS13C,
ENSG00000259251, C2CD4B, AC103740.2, RAB8B, APH1B, CSNK1G1, PCLAF, ENSG00000259316, PIF1, SPG21, RNU5A-1, RNU5B-1, DIS3L, DIS3L-AS1, MAP2K1, SMAD3, MAP2K5, CALML4, CLN6, ENSG00000260007, ITGA11, GLCE, RPLP1, TLE3, GRAMD2A,
CELF6, ENSG00000273025, NEO1, PML, CCDC33, AC090826.2, ENSG00000277718, LOC124900366, ENSG00000260103, AC012435.3, CLK3, AC100835.1, CSK, MIR4513, SCAMP2, NEIL1, ENSG00000275645, SNX33, ENSG00000246877, UBE2Q2, ETFA, ISL2, PEAK1, LINGO1, ENSG00000290666,
TBC1D2B, SH2D7, IDH3A, SKIC8, AC090607.5, IREB2, CHRNA5, ADAMTS7, MORF4L1, CTSH, TMED3, ENSG00000270919, MIR5572, ABHD17C, MESD, AP3B2, SH3GL3, UBE2Q2P1, LINC00933, ZSCAN2, ENSG00000291212, MIR7706, MRPS11, MRPL46, MIR7-2,
POLG, POLG-DT, KIF7, ZNF710, RN7SL346P, TTLL13, ENSG00000261147, IQGAP1, CRTC3, BLM, CRTC3-AS1, HDDC3, RCCD1, ENSG00000258384, SLCO3A1, ENSG00000288872, ENSG00000258754, ENSG00000258476, MCTP2, RPL26P5, ARRDC4, LINC02351, IGF1R, TTC23, AC015660.5,
LINS1, ASB7, LRRK1, POLR3K, SNRNP25, AXIN1, PIGQ, ENSG00000282907, WDR90, ENSG00000228201, STUB1, STUB1-DT, HAGHL, CIAO3, UBE2I, AC120498.9, IFT140, ZNF598, NHERF2, PKD1, MIR3180-5, MLST8, E4F1, RNPS1, ENSG00000260778,
ABCA3, ABCA17P, TEDC2, ENSG00000260874, ATP6V0C, ENSG00000259784, MMP25, LOC124900372, IL32, LOC124903629, ZNF205, OR1F2P, AC025283.2, ZNF597, GLIS2-AS1, MGRN1, ALG1, NAGPA, AC026458.2, CARHSP1, CARHSP1-DT, HAPSTR1, CLEC16A, LITAF, AC010654.1,
ERCC4, PARN, CEP20, ABCC1, COQ7, COQ7-DT, DNAH3, LDAF1, ABCA15P, ENSG00000283421, ENSG00000258186, ENSG00000291073, AC005632.3, PRKCB, IL4R, AC106739.1, APOBR, NFATC2IP, SPNS1, ENSG00000261067, LAT, ENSG00000103472, ENSG00000284671, ENSG00000284685, QPRT,
AC009133.2, CORO1A, ENSG00000261416, TBC1D10B, ZNF771, SEPHS2, ZNF747, ZNF747-DT, ENSG00000261459, ZNF689, ENSG00000289491, FBRS, PHKG2, AC135048.2, FBXL19, FBXL19-AS1, ORAI3, ENSG00000261487, BCKDK, PYCARD-AS1, ITGAM, ITGAX, AC074050.2, CLUHP3, GPT2,
LOC105371240, ZNF423, NKD1, LINC02168, AC018553.2, MMP2, LPCAT2, NUP93, NUP93-DT, CPNE2, ENSG00000260148, ENSG00000279803, DOK4, ADGRG1, KATNB1, KIFC3, LOC388282, ENSG00000246898, BEAN1-AS1, FBXL8, CARMIL2, THAP11, ENSG00000279693, SNTB2, NOB1,
ENSG00000260156, VAC14, ZFHX3, AC009053.2, PDPR2P, WDR59, ZNRF1, BCAR1, ENSG00000291051, NUDT7, WWOX, ENSG00000260479, ATMIN, ENSG00000260213, ENSG00000197943, MPHOSPH6, ENSG00000261029, AC009063.1, MLYCD, KLHL36, USP10, KIAA0513, AC135012.2, ENSG00000289336, JPH3,
CYBA, PIEZO1, APRT, GALNS, TRAPPC2L, ENSG00000261226, ACSF3, AC135782.3, ANKRD11-AS2, SPATA2L, TUBB3, AC092143.2, DEF8, DBNDD1, DRC4, LIAT1, LOC105371430, ABR, YWHAE, SLC43A2, ATP2A3, ANKFY1, UBE2G1, NUP88, RPAIN
